GO term: ligand-gated monoatomic cation channel activity
Species: Dictyostelium discoideum
Database: Gene Ontology annotations
Description: Enables the transmembrane transfer of an inorganic cation by a channel that opens when a specific ligand has been bound by the channel complex or one of its constituent parts.
Identifier: GO:0099094
Parent terms: is a monoatomic cation channel activity; is a ligand-gated monoatomic ion channel activity
Child terms with annotated genes: calcium-activated cation channel activity (6); ligand-gated calcium channel activity (7)
Aspect: molecular function
Evidence codes: IBA biological aspect of ancestor

Genes annotated directly: enables, IBA (5):
- p2xA (P2X receptor)
- p2xB (hypothetical protein)
- p2xC (hypothetical protein)
- p2xD (hypothetical protein)
- p2xE (hypothetical protein)

Further genes annotated to more specific terms (8):
DDB_G0269864, DDB_G0272220, DDB_G0282971, DDB_G0291275, DDB_G0292478, iplA, kcnma1, orfR1062
